RAB11A (Homo sapiens): relations recorded in curated interaction databases (part 2 of 2)

RAB11A interacts with NTRK1 (BioGRID) [PMID 25921289]; NUMB (BioGRID) [PMID 34079125, 37232246]; NUMBL (BioGRID) [PMID 34079125, 37232246]; NUP133 (BioGRID) [PMID 35271311]; NUP205 (IntAct/BioGRID) [PMID 29568061]; NUP93 (IntAct/BioGRID) [PMID 29568061, 35271311]; NUTF2 (BioGRID) [PMID 26344197]; OCIAD1 (BioGRID) [PMID 34079125, 37232246]; OCIAD2 (BioGRID) [PMID 31536960]; OCLN (BioGRID) [PMID 34079125]; OCRL (IntAct/BioGRID) [PMID 25107275, 34079125, 37232246]; OPTN (BioGRID) [PMID 16905101, 17626244, 24056041]; OSBPL10 (BioGRID) [PMID 34079125]; OSBPL11 (IntAct/BioGRID) [PMID 29568061, 34079125, 37232246]; OSBPL8 (BioGRID) [PMID 34079125]; OSBPL9 (IntAct/BioGRID) [PMID 29568061, 34079125, 37232246]; OST4 (BioGRID) [PMID 35271311]; OXR1 (BioGRID) [PMID 34079125]; PACSIN2 (BioGRID) [PMID 34079125]; PALD1 (BioGRID) [PMID 34079125]; PALM (BioGRID) [PMID 34079125]; PALM2AKAP2 (BioGRID) [PMID 34079125]; PANX1 (BioGRID) [PMID 34079125]; PARD3 (DIP) [PMID 25942483]; PARD6A (DIP) [PMID 25942483].
RAB11A interacts with PARVA (BioGRID) [PMID 37232246]; PCDH7 (BioGRID) [PMID 34079125]; PCNP (BioGRID) [PMID 37232246]; PDCD11 (IntAct/BioGRID) [PMID 29568061]; PDCL (BioGRID) [PMID 34079125, 37232246]; PDHA1 (IntAct/BioGRID) [PMID 29128334]; PDLIM5 (BioGRID) [PMID 37232246]; PDXDC1 (BioGRID) [PMID 34079125, 37232246]; PDZD8 (BioGRID) [PMID 34079125]; PEAK1 (BioGRID) [PMID 34079125, 37232246]; PEAR1 (BioGRID) [PMID 37232246]; PGAM1 (BioGRID) [PMID 26344197, 37232246]; PGRMC2 (BioGRID) [PMID 34079125, 37232246]; PHACTR4 (BioGRID) [PMID 34079125]; PHB1 (IntAct/BioGRID) [PMID 26496610]; PHB2 (IntAct/BioGRID) [PMID 26496610]; PI4KA (BioGRID) [PMID 34079125]; PI4KB (IntAct/DIP/BioGRID) [PMID 24876499, 34079125, 35844135, 37232246]; PICALM (BioGRID) [PMID 37232246]; PIK3R3 (IntAct) [PMID 25814554]; PKP2 (BioGRID) [PMID 34079125]; PKP4 (BioGRID) [PMID 34079125]; PLCB4 (BioGRID) [PMID 37232246]; PLCG1 (IntAct/BioGRID) [PMID 28514442, 33961781]; PLD1 (BioGRID) [PMID 34079125].
RAB11A interacts with PLEKHA1 (BioGRID) [PMID 34079125]; PLEKHA4 (BioGRID) [PMID 31091453]; PLEKHA5 (BioGRID) [PMID 34079125]; PLEKHO2 (BioGRID) [PMID 37232246]; PLS3 (BioGRID) [PMID 37232246]; PMAIP1 (BioGRID) [PMID 32913203]; PODXL (BioGRID) [PMID 34079125, 37232246]; PODXL2 (BioGRID) [PMID 34079125]; POLDIP3 (IntAct/BioGRID) [PMID 29568061]; PPFIA1 (BioGRID) [PMID 34079125]; PPFIBP1 (BioGRID) [PMID 34079125, 37232246]; PPP1R18 (BioGRID) [PMID 37232246]; PPP1R37 (BioGRID) [PMID 34079125, 37232246]; PPP2R1A (IntAct/BioGRID/HPRD) [PMID 17540176]; PPP2R1B (IntAct/BioGRID/HPRD) [PMID 17540176]; PRDX1 (BioGRID) [PMID 37232246]; PRDX5 (BioGRID) [PMID 31536960]; PRG2 (BioGRID) [PMID 33961781]; PRKD3 (BioGRID) [PMID 29568061]; PSD3 (BioGRID) [PMID 37232246]; PSEN1 (IntAct/DIP/HPRD) [PMID 10369872]; PSEN2 (IntAct/HPRD) [PMID 10369872]; PSMB4 (IntAct/BioGRID) [PMID 29568061]; PTCH1 (BioGRID) [PMID 34079125]; PTGIR (BioGRID) [PMID 18832025, 21653824].
RAB11A interacts with PTPN1 (BioGRID) [PMID 34079125, 37232246]; PTPN11 (BioGRID) [PMID 37232246]; PTPRJ (BioGRID) [PMID 34079125, 37232246]; PTTG1IP (BioGRID) [PMID 35271311]; PURA (IntAct/BioGRID) [PMID 29568061]; PXMP2 (BioGRID) [PMID 34079125]; RAB10 (BioGRID) [PMID 34079125]; RAB11B (IntAct/BioGRID) [PMID 22939629, 26496610, 33961781, 35271311]; RAB11FIP1 (IntAct/BioGRID/HPRD) [PMID 11495908, 11786538, 17353931, 26496610, 28514442, 29568061 and 4 more]; RAB11FIP2 (IntAct/DIP/BioGRID) [PMID 11481332, 11495908, 11994279, 16473632, 16734419, 16905101 and 12 more]; RAB11FIP3 (IntAct/DIP/BioGRID/HPRD) [PMID 11481332, 11495908, 16148947, 17030804, 18511905, 18685082 and 4 more]; RAB11FIP4 (IntAct/DIP/BioGRID/HPRD) [PMID 12470645, 16148947, 17030804]; RAB11FIP5 (BIND/IntAct/BioGRID/HPRD) [PMID 11163216, 11481332, 11495908, 12554740, 16148947, 24591568 and 7 more]; RAB13 (BioGRID) [PMID 21795389]; RAB14 (IntAct) [PMID 16962593]; RAB1A (IntAct/BioGRID) [PMID 22939626, 22939629, 26344197, 34079125, 37232246]; RAB1B (BioGRID) [PMID 22939629]; RAB1C (IntAct) [PMID 29568061]; RAB21 (BioGRID) [PMID 35271311]; RAB23 (BioGRID) [PMID 34079125]; RAB25 (IntAct/BioGRID) [PMID 28514442, 33961781]; RAB2A (BioGRID) [PMID 26344197]; RAB34 (BioGRID) [PMID 34079125]; RAB3B (BioGRID) [PMID 26553929]; RAB3IL1 (IntAct/BioGRID) [PMID 16189514, 31515488, 34079125].
RAB11A interacts with RAB3IP (IntAct/DIP/BioGRID) [PMID 20308558, 21273506, 26258637, 34079125]; RAB4A (IntAct/BioGRID) [PMID 16962593, 37232246]; RAB5A (BioGRID) [PMID 16354686, 26344197, 31536960]; RAB5B (BioGRID) [PMID 26344197]; RAB5C (IntAct/BioGRID) [PMID 26344197, 29568061, 34079125]; RAB6A (IntAct/BioGRID) [PMID 29568061, 34079125]; RAB7A (IntAct/BioGRID) [PMID 16962593, 22939629, 26344197, 31536960, 34079125, 37232246]; RAB8A (BioGRID) [PMID 26258637]; RAB9A (BioGRID) [PMID 34079125]; RABEP1 (IntAct/BioGRID) [PMID 29568061, 34079125, 37232246]; RABGAP1 (IntAct/BioGRID) [PMID 29568061, 34079125, 37232246]; RABGAP1L (BioGRID) [PMID 34079125, 37232246]; RABGEF1 (IntAct/BioGRID) [PMID 29568061, 34079125]; RABGGTB (HPRD) [PMID 9719562]; RABL3 (BioGRID) [PMID 34079125, 37232246]; RABL6 (BioGRID) [PMID 34079125, 37232246]; RAC1 (BioGRID) [PMID 31871319]; RAC2 (BioGRID) [PMID 31871319]; RAI14 (BioGRID) [PMID 34079125, 37232246]; RALGAPA1 (IntAct/BioGRID) [PMID 29568061, 34079125]; RALGAPA2 (BioGRID) [PMID 34079125]; RALGAPB (IntAct/BioGRID) [PMID 29568061, 34079125]; RANBP6 (BioGRID) [PMID 34079125]; RANGAP1 (BioGRID) [PMID 35271311]; RAP1B (BioGRID) [PMID 37232246].
RAB11A interacts with RASAL2 (BioGRID) [PMID 34079125]; RASEF (BioGRID) [PMID 34079125]; RBM14 (IntAct/BioGRID) [PMID 29568061]; RBM28 (IntAct/BioGRID) [PMID 29568061]; RBM34 (IntAct/BioGRID) [PMID 29568061]; RBM39 (BioGRID) [PMID 28302793]; RBM5 (HPRD) [PMID 16189514]; RCHY1 (IntAct/BioGRID) [PMID 21988832]; RELCH (IntAct/BioGRID) [PMID 29568061, 34079125, 37232246]; RETREG1 (IntAct/DIP/BioGRID) [PMID 26040720, 34079125]; REXO4 (IntAct/BioGRID) [PMID 29568061]; RHOB (BioGRID) [PMID 34079125]; RILPL1 (BioGRID) [PMID 34079125]; ROBO1 (BioGRID) [PMID 34079125]; ROCK2 (BioGRID) [PMID 34079125, 37232246]; ROR2 (BioGRID) [PMID 34079125]; RPA1 (IntAct/BioGRID) [PMID 29568061]; RPA2 (IntAct/BioGRID) [PMID 29568061]; RPL11 (BioGRID) [PMID 37232246]; RPS11 (BioGRID) [PMID 37232246]; RPS15A (BioGRID) [PMID 37232246]; RPS27 (BioGRID) [PMID 37232246]; RRBP1 (IntAct/BioGRID) [PMID 29568061]; RRP12 (IntAct/BioGRID) [PMID 29568061]; RRP1B (IntAct/BioGRID) [PMID 29568061].
RAB11A interacts with RRP8 (IntAct/BioGRID) [PMID 29568061]; RTN3 (BioGRID) [PMID 34079125]; RTN4 (BioGRID) [PMID 34079125, 37232246]; RUFY1 (BioGRID) [PMID 34079125, 37232246]; S100A2 (BioGRID) [PMID 33961781]; S100A7 (BioGRID) [PMID 33961781]; SCAMP1 (IntAct/BioGRID) [PMID 29568061, 34079125, 35271311, 37232246]; SCAMP2 (BioGRID) [PMID 34079125]; SCAMP3 (BioGRID) [PMID 34079125, 35271311]; SCARA3 (BioGRID) [PMID 34079125]; SCARB1 (BioGRID) [PMID 34079125]; SCCPDH (BioGRID) [PMID 31536960]; SCFD1 (BioGRID) [PMID 34079125]; SCHIP1 (BioGRID) [PMID 34079125, 37232246]; SCRIB (BioGRID) [PMID 37232246]; SCYL2 (BioGRID) [PMID 34079125, 37232246]; SCYL3 (BioGRID) [PMID 34079125, 37232246]; SDCBP (BioGRID) [PMID 37232246]; SDK2 (BioGRID) [PMID 34079125]; SEC13 (BioGRID) [PMID 10747849]; SEC16A (IntAct/BioGRID) [PMID 29568061]; SEC22B (BioGRID) [PMID 34079125]; SEC23IP (BioGRID) [PMID 34079125, 37232246]; SEC24B (BioGRID) [PMID 34079125]; SEC61B (BioGRID) [PMID 32788342, 34079125].
RAB11A interacts with SEC62 (BioGRID) [PMID 34079125]; SEMA4C (BioGRID) [PMID 34079125, 37232246]; SENP2 (BioGRID) [PMID 34079125]; SERPINA3 (BioGRID) [PMID 33961781]; SERPINB3 (BioGRID) [PMID 33961781]; SERPINB4 (BioGRID) [PMID 33961781]; SERPINH1 (IntAct/BioGRID) [PMID 29568061]; SH3BP5 (IntAct/BioGRID) [PMID 28514442, 33961781, 34079125, 34128958]; SH3BP5L (IntAct/BioGRID) [PMID 28514442, 33961781, 34128958, 37232246]; SH3GL1 (BioGRID) [PMID 37232246]; SH3KBP1 (BioGRID) [PMID 26169354]; SHB (BioGRID) [PMID 34079125]; SLC12A2 (BioGRID) [PMID 34079125]; SLC12A4 (BioGRID) [PMID 34079125]; SLC12A7 (BioGRID) [PMID 34079125]; SLC16A1 (BioGRID) [PMID 35271311]; SLC16A3 (BioGRID) [PMID 37232246]; SLC1A1 (BioGRID) [PMID 34079125]; SLC1A3 (BioGRID) [PMID 34079125]; SLC1A5 (BioGRID) [PMID 34079125, 35271311, 37232246]; SLC20A2 (BioGRID) [PMID 34079125]; SLC25A1 (IntAct/BioGRID) [PMID 29568061]; SLC25A4 (BioGRID) [PMID 31536960]; SLC25A5 (IntAct/BioGRID) [PMID 26496610]; SLC29A1 (BioGRID) [PMID 34079125].
RAB11A interacts with SLC2A1 (IntAct/BioGRID) [PMID 29568061]; SLC30A4 (BioGRID) [PMID 34079125]; SLC30A6 (BioGRID) [PMID 34079125]; SLC33A1 (BioGRID) [PMID 34079125]; SLC35F2 (BioGRID) [PMID 34079125, 35271311]; SLC38A1 (BioGRID) [PMID 34079125, 37232246]; SLC38A2 (BioGRID) [PMID 34079125]; SLC39A10 (BioGRID) [PMID 34079125]; SLC39A14 (BioGRID) [PMID 34079125]; SLC39A6 (BioGRID) [PMID 34079125]; SLC3A2 (BioGRID) [PMID 34079125, 35271311, 37232246]; SLC4A7 (BioGRID) [PMID 34079125]; SLC6A15 (BioGRID) [PMID 34079125, 35271311, 37232246]; SLC6A8 (BioGRID) [PMID 34079125]; SLC7A2 (BioGRID) [PMID 34079125]; SLC7A5 (BioGRID) [PMID 34079125, 37232246]; SLCO4C1 (BioGRID) [PMID 34079125]; SMAP2 (BioGRID) [PMID 34079125]; SMC3 (IntAct/BioGRID) [PMID 29568061]; SMCR8 (BioGRID) [PMID 34079125]; SMO (BioGRID) [PMID 34079125]; SMPD4 (BioGRID) [PMID 34079125]; SNAP23 (BioGRID) [PMID 34079125, 37232246]; SNAP29 (BioGRID) [PMID 34079125, 37232246]; SNAP47 (BioGRID) [PMID 34079125].
RAB11A interacts with SNU13 (BioGRID) [PMID 35271311]; SNX1 (BioGRID) [PMID 37232246]; SNX2 (BioGRID) [PMID 34079125, 37232246]; SNX3 (BioGRID) [PMID 37232246]; SNX4 (BioGRID) [PMID 37232246]; SNX5 (BioGRID) [PMID 34079125]; SNX6 (BioGRID) [PMID 34079125, 37232246]; SOAT1 (IntAct/BioGRID) [PMID 26496610, 34079125]; SOX2 (BioGRID) [PMID 34732716]; SPECC1 (BioGRID) [PMID 34079125]; SPIRE2 (BioGRID) [PMID 34079125]; SPRED1 (BioGRID) [PMID 37232246]; SPRY4 (BioGRID) [PMID 34079125, 37232246]; SPTAN1 (BioGRID) [PMID 34079125]; SPTBN1 (BioGRID) [PMID 34079125, 35271311]; SRC (BioGRID) [PMID 34079125]; SRPRA (BioGRID) [PMID 34079125]; SRPRB (IntAct/BioGRID) [PMID 29568061]; STAU1 (IntAct/BioGRID) [PMID 29568061]; STBD1 (BioGRID) [PMID 34079125, 37232246]; STEAP3 (BioGRID) [PMID 34079125, 37232246]; STIM1 (BioGRID) [PMID 34079125]; STIP1 (BioGRID) [PMID 33239621]; STK10 (BioGRID) [PMID 37232246]; STK24 (BioGRID) [PMID 37232246].
RAB11A interacts with STK38 (BioGRID) [PMID 37232246]; STT3A (IntAct/BioGRID) [PMID 29568061]; STT3B (IntAct/BioGRID) [PMID 29568061, 34079125]; STX10 (BioGRID) [PMID 37232246]; STX12 (BioGRID) [PMID 34079125, 37232246]; STX3 (BioGRID) [PMID 26553929, 34079125]; STX4 (HPRD) [PMID 12435603]; STX5 (BioGRID) [PMID 34079125, 37232246]; STX6 (BioGRID) [PMID 37232246]; STX7 (BioGRID) [PMID 34079125, 37232246]; SUGT1 (BioGRID) [PMID 37232246]; SUN1 (BioGRID) [PMID 34079125]; SURF6 (IntAct/BioGRID) [PMID 29568061]; SV2A (BioGRID) [PMID 34079125]; SWAP70 (BioGRID) [PMID 37232246]; SYAP1 (BioGRID) [PMID 34079125, 37232246]; SYNE1 (BioGRID) [PMID 34079125]; SYNE2 (BioGRID) [PMID 34079125]; SYNRG (BioGRID) [PMID 34079125, 37232246]; SYTL4 (BioGRID) [PMID 26553929, 34079125]; SYTL5 (BioGRID) [PMID 34079125]; TACC1 (BioGRID) [PMID 34079125, 37232246]; TAF1 (BIND) [PMID 12808131]; TAGLN2 (BioGRID) [PMID 37232246]; TBC1D1 (BioGRID) [PMID 34079125].
RAB11A interacts with TBC1D12 (BioGRID) [PMID 34079125]; TBC1D14 (IntAct) [PMID 22613832]; TBC1D22B (BioGRID) [PMID 34079125, 37232246]; TBC1D2B (BioGRID) [PMID 34079125, 37232246]; TBC1D5 (BioGRID) [PMID 37232246]; TBC1D8 (BioGRID) [PMID 34079125]; TBXA2R (BioGRID/HPRD) [PMID 15134434, 16126723]; TC2N (BioGRID) [PMID 34079125]; TDP2 (IntAct/BioGRID) [PMID 21988832]; TECR (IntAct/BioGRID) [PMID 29568061]; TEX2 (BioGRID) [PMID 34079125]; TEX264 (BioGRID) [PMID 34079125]; TFAM (IntAct/BioGRID) [PMID 29568061]; TFRC (BioGRID) [PMID 34079125, 35271311, 37232246]; THSD1 (BioGRID) [PMID 34079125]; TIMM44 (IntAct/BioGRID) [PMID 29568061]; TIPRL (BioGRID) [PMID 37232246]; TKFC (BioGRID) [PMID 35271311]; TM9SF1 (HPRD) [PMID 15304524]; TM9SF2 (BioGRID) [PMID 35271311]; TMEM102 (BioGRID) [PMID 34079125]; TMEM115 (BioGRID) [PMID 34079125]; TMEM199 (BioGRID) [PMID 34079125]; TMEM43 (IntAct/BioGRID) [PMID 26496610]; TMEM51 (BioGRID) [PMID 34079125].
RAB11A interacts with TMEM87A (BioGRID) [PMID 34079125]; TMF1 (BioGRID) [PMID 34079125, 37232246]; TMOD3 (BioGRID) [PMID 37232246]; TMPO (BioGRID) [PMID 37232246]; TMT1A (BioGRID) [PMID 34079125]; TMX1 (BioGRID) [PMID 35271311]; TNKS1BP1 (IntAct/BioGRID) [PMID 26496610]; TOR1AIP1 (BioGRID) [PMID 34079125, 37232246]; TOX3 (BioGRID) [PMID 34079125]; TP53I11 (BioGRID) [PMID 35271311]; TPD52 (BioGRID) [PMID 35271311]; TPD52L2 (BioGRID) [PMID 34079125, 37232246]; TPR (BioGRID) [PMID 35271311]; TPRA1 (BioGRID) [PMID 34079125]; TPX2 (BioGRID) [PMID 37232246]; TRAF6 (IntAct) [PMID 17353931]; TRAPPC10 (IntAct/BioGRID) [PMID 29568061, 34079125]; TRAPPC3 (IntAct/BioGRID) [PMID 29568061]; TRAPPC8 (BioGRID) [PMID 34079125]; TRAPPC9 (IntAct/BioGRID) [PMID 29568061, 34079125]; TRIM13 (BioGRID) [PMID 34079125]; TRIM29 (BioGRID) [PMID 33961781]; TRIM67 (BioGRID) [PMID 36215168]; TRIO (BioGRID) [PMID 34079125]; TRIP11 (BioGRID) [PMID 34079125, 37232246].
RAB11A interacts with TRIP13 (BioGRID) [PMID 34079125]; TSC1 (BioGRID) [PMID 34079125, 37232246]; TTN (BioGRID) [PMID 37232246]; TUBB2B (BioGRID) [PMID 34079125]; TWF1 (BioGRID) [PMID 37232246]; TYMP (BioGRID) [PMID 33961781]; TYRP1 (BioGRID) [PMID 16354686]; UBIAD1 (BioGRID) [PMID 34079125]; UBL4A (BioGRID) [PMID 35271311]; UBXN4 (BioGRID) [PMID 34079125]; UBXN6 (BioGRID) [PMID 34079125]; UNC5C (BioGRID) [PMID 34079125]; UQCR10 (BioGRID) [PMID 22939629]; USO1 (BioGRID) [PMID 37232246]; USP11 (IntAct/BioGRID) [PMID 29568061]; USP32 (BioGRID) [PMID 34079125]; VAMP2 (BioGRID) [PMID 34079125]; VAMP3 (IntAct/BioGRID) [PMID 26553929, 29568061, 34079125, 35271311, 37232246]; VAMP4 (BioGRID) [PMID 34079125]; VAMP7 (BioGRID) [PMID 26553929, 34079125, 35271311]; VAMP8 (BioGRID) [PMID 34079125, 35271311]; VANGL1 (BioGRID) [PMID 34079125]; VANGL2 (BioGRID) [PMID 34079125]; VAPA (BioGRID) [PMID 34079125, 37232246]; VAPB (BioGRID) [PMID 34079125, 37232246].
RAB11A interacts with VAT1 (BioGRID) [PMID 34079125, 37232246]; VCP (BioGRID) [PMID 35562734]; VDAC1 (BioGRID) [PMID 31536960]; VDAC3 (BioGRID) [PMID 31536960]; VEZT (BioGRID) [PMID 34079125]; VHL (IntAct) [PMID 17353931]; VIM (BioGRID) [PMID 35271311]; VIPAS39 (IntAct/BioGRID) [PMID 20190753, 34079125]; VIRMA (BioGRID) [PMID 29507755]; VPS11 (BioGRID) [PMID 35662671]; VPS13A (BioGRID) [PMID 34079125]; VPS13B (BioGRID) [PMID 34079125]; VPS13C (BioGRID) [PMID 34079125, 35271311]; VPS18 (BioGRID) [PMID 34079125]; VPS33B (BioGRID) [PMID 34079125, 37232246]; VPS45 (BioGRID) [PMID 34079125, 37232246]; VPS50 (BioGRID) [PMID 34079125]; VPS51 (BioGRID) [PMID 34079125, 37232246]; VPS53 (BioGRID) [PMID 34079125]; VPS8 (BioGRID) [PMID 34079125, 37232246]; VRK2 (BioGRID) [PMID 34079125]; WASF2 (BioGRID) [PMID 34079125]; WASHC2A (BioGRID) [PMID 37232246]; WDFY1 (BioGRID) [PMID 35271311]; WDFY3 (BioGRID) [PMID 34079125].
RAB11A interacts with WDR11 (BioGRID) [PMID 34079125]; WDR41 (BioGRID) [PMID 34079125]; WDR44 (IntAct/BioGRID/HPRD) [PMID 10464283, 26496610, 28514442, 33961781, 34079125, 35271311 and 1 more]; WDR6 (BioGRID) [PMID 34079125]; WDR7 (BioGRID) [PMID 34079125]; WIPI2 (BioGRID) [PMID 29634932]; XPO5 (IntAct/BioGRID) [PMID 26496610]; YAP1 (IntAct) [PMID 28468127]; YES1 (BioGRID) [PMID 34079125, 37232246]; YKT6 (BioGRID) [PMID 34079125, 37232246]; YTHDF3 (IntAct/BioGRID) [PMID 29568061]; YWHAG (IntAct/BioGRID) [PMID 21988832, 29568061]; ZC3HAV1 (BioGRID) [PMID 34079125, 37232246]; ZDHHC20 (BioGRID) [PMID 34079125]; ZDHHC5 (BioGRID) [PMID 37232246]; ZFYVE16 (BioGRID) [PMID 37232246]; ZFYVE27 (IntAct) [PMID 17082457]; ZFYVE9 (BioGRID) [PMID 34079125]; ZNF232 (IntAct) [PMID 32814053]; ZNF512 (IntAct/BioGRID) [PMID 29568061]; ZRANB1 (BioGRID) [PMID 35944360].
RAB11A is in a complex with ANP32A (CORUM) [PMID 29106904]; ANP32B (CORUM) [PMID 29106904]; DYNC1LI1 (CORUM) [PMID 20026645]; IKBKG (CORUM) [PMID 20026645]; MYO5B (CORUM) [PMID 12393859]; OSBP (CORUM) [PMID 29514919]; PTMA (CORUM) [PMID 29106904]; RAB11FIP1 (CORUM) [PMID 15181150]; RAB11FIP2 (CORUM) [PMID 12393859]; RELCH (CORUM) [PMID 29514919]; ZFYVE27 (CORUM) [PMID 21976701].